Organism: Rattus norvegicus
Source: Gene Ontology annotations
Aspect: biological process
Evidence codes: IBA biological aspect of ancestor; IDA direct assay; IEA electronic annotation; ISO sequence orthology

Genes annotated directly (4):
- Erbb4 (erb-b2 receptor tyrosine kinase 4): acts upstream of or within, IDA PMID:26027736; ISO | involved in, IDA PMID:26027736; IEA; ISO
- Nrg1 (neuregulin 1): acts upstream of or within, ISO | involved in, IBA; ISO
- Nrg2 (neuregulin 2): acts upstream of or within, IDA PMID:12466964 | involved in, IDA PMID:12466964; IBA; IEA; ISO
- Nrg3 (neuregulin 3): acts upstream of or within, ISO | involved in, IBA; IEA; ISO

Further genes annotated to more specific terms (5):
Btc Erbb2 Ereg Hbegf Nrg4

GO term: ERBB4 signaling pathway
The series of molecular signals initiated by binding of a ligand to the tyrosine kinase receptor ERBB4 on the surface of a cell, and ending with the regulation of a downstream cellular process, e.g. transcription.
Identifier: GO:0038130
Synonyms: ERBB4 signalling pathway; HER4 signaling pathway; receptor tyrosine-protein kinase erbB-4 signaling pathway
Parent terms: is a ERBB signaling pathway
Child terms with annotated genes: ERBB2-ERBB4 signaling pathway (5); ERBB4-ERBB4 signaling pathway (7)
